Organism: Homo sapiens
Source: Enrichr library Orphanet Augmented 2021
Set type: genes associated with a disease
Resource: http://www.orphadata.org/

Genes (104):
- ACIN1 (apoptotic chromatin condensation inducer 1)
- ADNP (activity dependent neuroprotector homeobox)
- ALS2 (alsin Rho guanine nucleotide exchange factor ALS2)
- ANKRD17 (ankyrin repeat domain 17)
- ANKRD52 (ankyrin repeat domain 52)
- ATP2A2 (ATPase sarcoplasmic/endoplasmic reticulum Ca2+ transporting 2)
- BAZ1B (bromodomain adjacent to zinc finger domain 1B)
- BCL9 (BCL9 transcription coactivator)
- BLTP2 (bridge-like lipid transfer protein family member 2)
- CAPRIN1 (cell cycle associated protein 1)
- CHD4 (chromodomain helicase DNA binding protein 4)
- CHD8 (chromodomain helicase DNA binding protein 8)
- CKAP5 (cytoskeleton associated protein 5)
- CNOT1 (CCR4-NOT transcription complex subunit 1)
- CPSF7 (cleavage and polyadenylation specific factor 7)
- CRAMP1 (cramped chromatin regulator 1)
- DCAF1 (DDB1 and CUL4 associated factor 1)
- DDX39B (DExD-box helicase 39B)
- DDX42 (DEAD-box helicase 42)
- DGCR8 (DGCR8 microprocessor complex subunit)
- DHX15 (DEAH-box helicase 15)
- DHX9 (DExH-box helicase 9)
- DIDO1 (death inducer-obliterator 1)
- DROSHA (drosha ribonuclease III)
- DYNC1H1 (dynein cytoplasmic 1 heavy chain 1)
- EIF3A (eukaryotic translation initiation factor 3 subunit A)
- ELP1 (elongator acetyltransferase complex subunit 1)
- EP400 (E1A binding protein p400)
- EWSR1 (EWS RNA binding protein 1)
- EXOSC10 (exosome component 10)
- FAN1 (FANCD2 and FANCI associated nuclease 1)
- FUBP3 (far upstream element binding protein 3)
- FUS (FUS DNA/RNA binding protein)
- GANAB (glucosidase II alpha subunit)
- GBF1 (golgi brefeldin A resistant guanine nucleotide exchange factor 1)
- GCN1 (GCN1 activator of EIF2AK4)
- GTF2I (general transcription factor IIi)
- GTF3C1 (general transcription factor IIIC subunit 1)
- HEATR1 (HEAT repeat containing 1)
- HERC2 (HECT and RLD domain containing E3 ubiquitin protein ligase 2)
- HNRNPA3 (heterogeneous nuclear ribonucleoprotein A3)
- HNRNPH1 (heterogeneous nuclear ribonucleoprotein H1)
- HNRNPU (heterogeneous nuclear ribonucleoprotein U)
- HUWE1 (HECT, UBA and WWE domain containing E3 ubiquitin protein ligase 1)
- ICE1 (interactor of little elongation complex ELL subunit 1)
- ILF3 (interleukin enhancer binding factor 3)
- INTS3 (integrator complex subunit 3)
- IPO8 (importin 8)
- IPO9 (importin 9)
- KDM4A (lysine demethylase 4A)
- KHSRP (KH-type splicing regulatory protein)
- KPNB1 (karyopherin subunit beta 1)
- LARP1 (La ribonucleoprotein 1, translational regulator)
- LARS1 (leucyl-tRNA synthetase 1)
- LARS2 (leucyl-tRNA synthetase 2, mitochondrial)
- LRPPRC (leucine rich pentatricopeptide repeat containing)
- MCM3AP (minichromosome maintenance complex component 3 associated protein)
- MDC1 (mediator of DNA damage checkpoint 1)
- MED14 (mediator complex subunit 14)
- MTOR (mechanistic target of rapamycin kinase)
- NUP153 (nucleoporin 153)
- NUP188 (nucleoporin 188)
- NUP205 (nucleoporin 205)
- PDCD11 (programmed cell death 11)
- PIP5K1A (phosphatidylinositol-4-phosphate 5-kinase type 1 alpha)
- POGZ (pogo transposable element derived with ZNF domain)
- POLR1A (RNA polymerase I subunit A)
- POLR2A (RNA polymerase II subunit A)
- POLR3A (RNA polymerase III subunit A)
- POM121 (POM121 transmembrane nucleoporin)
- POM121C (POM121 transmembrane nucleoporin C)
- PRKDC (protein kinase, DNA-activated, catalytic subunit)
- PRPF8 (pre-mRNA processing factor 8)
- PRRC2A (proline rich coiled-coil 2A)
- PRRC2B (proline rich coiled-coil 2B)
- QSER1 (glutamine and serine rich 1)
- RALGAPB (Ral GTPase activating protein non-catalytic subunit beta)
- RBM12 (RNA binding motif protein 12)
- SETD5 (SET domain containing 5)
- SFPQ (splicing factor proline and glutamine rich)
- SIGMAR1 (sigma receptor chaperone 1)
- SMARCD1 (SWI/SNF related BAF chromatin remodeling complex subunit D1)
- SNRNP200 (small nuclear ribonucleoprotein U5 subunit 200)
- SON (SON DNA and RNA binding protein)
- SPG11 (SPG11 vesicle trafficking associated, spatacsin)
- SRCAP (Snf2 related CREBBP activator protein)
- SRRM2 (serine/arginine repetitive matrix 2)
- SSRP1 (structure specific recognition protein 1)
- SUGP2 (SURP and G-patch domain containing 2)
- SUPT6H (SPT6 homolog, histone chaperone and transcription elongation factor)
- TAF15 (TATA-box binding protein associated factor 15)
- TARDBP (TAR DNA binding protein)
- TRRAP (transformation/transcription domain associated protein)
- UBA1 (ubiquitin like modifier activating enzyme 1)
- UBAP2L (ubiquitin associated protein 2 like)
- UBP1 (upstream binding protein 1)
- UBR4 (ubiquitin protein ligase E3 component n-recognin 4)
- UGGT1 (UDP-glucose glycoprotein glucosyltransferase 1)
- USP24 (ubiquitin specific peptidase 24)
- XPO1 (exportin 1)
- XPO5 (exportin 5)
- YEATS2 (YEATS domain containing 2)
- YLPM1 (YLP motif containing 1)
- ZMYM3 (zinc finger MYM-type containing 3)

Set: Juvenile amyotrophic lateral sclerosis ORPHA:300605
